# RP11-248B10.3

Organism: Homo sapiens
Source: miEAA, NPInter mature

microRNAs (1):
- hsa-miR-450a-1-3p
